Organism: Saccharomyces cerevisiae S288C
Source: Alliance of Genome Resources disease annotations
Evidence codes: IEA electronic annotation

Associated genes (1):
- MAM33 (Mam33p): implicated via orthology, IEA based on C1QBP (Hsa)

Disease: combined oxidative phosphorylation deficiency 33
A combined oxidative phosphorylation deficiency that has material basis in homozygous or compound heterozygous mutation in the C1QBP gene on chromosome 17p13.2.
Identifier: DOID:0111495
Synonyms: C1QBP-related condition; COXPD33
Parent terms: is a autosomal recessive disease; is a combined oxidative phosphorylation deficiency
